# chondrocranium pre-cartilage condensation

Organism: Mus musculus
Source: Alliance of Genome Resources curated wild-type expression
Aspect: anatomical structure

Genes expressed here (10):
- Foxc2 (forkhead box C2): (TS21, RNA in situ) PMID:14512019
- Cnmd (chondromodulin): (TS21, RNA in situ) PMID:10213081; (TS21, RNA in situ) PMID:11680695
- Msx2 (msh homeobox 2): (TS21, RNA in situ) PMID:14512019
- Six2 (sine oculis-related homeobox 2): (TS21, RNA in situ) PMID:20515681
- Col2a1 (collagen, type II, alpha 1): (TS21, RNA in situ) PMID:29322554; (TS21, RNA in situ) PMID:18680740
- Foxc1 (forkhead box C1): (TS21, RNA in situ) PMID:14512019; (TS21, RNA in situ) PMID:29322554
- H4c3 (H4 clustered histone 3): (TS21, RNA in situ) PMID:20515681
- Runx2 (runt related transcription factor 2): (TS21, RNA in situ) PMID:14512019
- Alx4 (aristaless-like homeobox 4): (TS21, RNA in situ) PMID:14512019
- Dkk1 (dickkopf WNT signaling pathway inhibitor 1): (TS21, RNA in situ) PMID:16195809

Further genes annotated to more specific terms (13):
Zfp422, Apod, Colec11, Runx1, Tcf7, Papss2, Sim2, Sox9, Fancc, Gal, Ccn1, Ptp4a1, Bmp6

Identifier: EMAPA:32799
Parent terms: is a pre-cartilage condensation; part of chondrocranium
Child terms with annotated genes: basioccipital pre-cartilage condensation (11); basisphenoid pre-cartilage condensation (7); sphenoid bone pre-cartilage condensation (2)
